Organism: Saccharomyces cerevisiae S288C
Source: Gene Ontology annotations
Aspect: biological process
Evidence codes: IBA biological aspect of ancestor; IMP mutant phenotype

Genes annotated directly (3):
- FZO1 (mitofusin): involved in, IBA
- PUF3 (mRNA-binding protein PUF3): involved in, IMP PMID:17210948
- YPT11 (Rab family GTPase YPT11): involved in, IMP PMID:23139336

Further genes annotated to more specific terms (29):
ABF2 ADY3 AIM21 ALO1 ARC15 ARC18 ARP2 BUL1 CLU1 DNM1 GEM1 JSN1 MDM1 MDM10 MDM12 MDM20 MDM31 MDM32 MDM36 MFB1 MGM1 MMR1 MYO2 NAT3 NUM1
OLE1 PHB1 PHB2 PTC1

GO term: mitochondrion localization
Any process in which a mitochondrion or mitochondria are transported to, and/or maintained in, a specific location within the cell.
Identifier: GO:0051646
Synonyms: establishment and maintenance of mitochondria localization; establishment and maintenance of mitochondrion localization; localization of mitochondria; localization of mitochondrion; mitochondria localization; mitochondrial localization
Parent terms: is a organelle localization
Child terms with annotated genes: mitochondrion distribution (27); establishment of mitochondrion localization (5)
